microRNA set: mir-1182
Organism: Homo sapiens
Source: miEAA, miRBase Family precursor

microRNAs (1):
- hsa-mir-1182
